Organism: Homo sapiens
Source: Rat Genome Database disease ontology annotations
Evidence codes: EXP inferred from experiment; IAGP association of genotype and phenotype

Genes annotated directly (1):
- MYRF (myelin regulatory factor): EXP from CTD; IAGP from ClinVar; IAGP from OMIM

Disease: Nanophthalmos 1
Identifier: DOID:9000486
Synonyms: Nanophthalmia 1; Nanophthalmos with High Hyperopia and Angle-Closure Glaucoma; NNO1
Parent terms: is a nanophthalmos; is a angle-closure glaucoma; is a High Hyperopia
